Compound: guanethidine sulfate
Species: Homo sapiens
Database: DSigDB
Evidence: approved drug, PubChem bioassay activity

Targets (2):
- SLC6A2 (solute carrier family 6 member 2)
- ABCB1 (ATP binding cassette subfamily B member 1)
